Organism: Xenopus laevis
Source: Alliance of Genome Resources disease annotations
Evidence codes: IEA electronic annotation

Associated genes (8):
- hdac4.L (histone deacetylase 4 L homeolog): marker via orthology, IEA based on HDAC4 (Hsa)
- hdac4.S (histone deacetylase 4 S homeolog): marker via orthology, IEA based on HDAC4 (Hsa)
- fbn1.L (fibrillin 1 L homeolog): implicated via orthology, IEA based on FBN1 (Hsa)
- fbn1.S (fibrillin 1 S homeolog): implicated via orthology, IEA based on FBN1 (Hsa)
- ptger4.L (prostaglandin E receptor 4 L homeolog): marker via orthology, IEA based on PTGER4 (Hsa)
- ptger4.S (prostaglandin E receptor 4 S homeolog): marker via orthology, IEA based on PTGER4 (Hsa)
- efemp2.L (EGF containing fibulin extracellular matrix protein 2 L homeolog): implicated via orthology, IEA based on EFEMP2 (Hsa)
- edn2.S (endothelin 2 S homeolog): marker via orthology, IEA based on EDN2 (Hsa)

Further genes annotated to more specific terms (84):
acta2.L, acta2.S, adm.L, adm.S, ahcy.L, ahcy.S, apoe.L, apoe.S, col1a1.L, col1a1.S, col6a3.L, col6a3.S, crp.2.L, crp.2.S, crp.4.L, crp.L, cxcl10.L, cxcl10.S, cxcl9.S, cxcr3.L, cxcr3.S, dab2ip.L, dab2ip.S, ezh2.L, ezh2.S,
flna.L, flna.S, folh1.L, foxe3.L, foxe3.S, fto.L, hmox1.L, hmox1.S, itgav.L, lox.L, lox.S, mapk8.L, mapk8.S, mmp1.L, mmp1.S, mmp13.S, mmp14.L, mmp14.S, mmp2.S, mmp8.L, mmp8.S, mmp9.2.L, mmp9.2.S, mmp9.S, mthfd1.L,
mthfr.L, mthfr.S, mtr.L, mtrr.L, myh11.L, myh11.S, mylk.L, mylk.S, mylkl.L, nnmt.L, pla2g7.L, postn.L, postn.S, serpine1.L, serpine1.S, slc19a1.L, smad2.L, smad2.S, smad3.L, smad3.S, sort1.S, tgfb2.L, tgfb2.S, tgfbr1.L, tgfbr1.S,
tgfbr2.L, tgfbr2.S, thsd4.L, thsd4.S, timp2.L, timp2.S, timp3.L, timp3.S, tyms.L

Disease: aortic aneurysm
An aortic disease that is characterized by an enlargement (dilation) of the aorta to greater than 1.5 times normal size.
Identifier: DOID:3627
Synonyms: Aortic Aneurysms; AORTIC DILATATION
Parent terms: is a aortic disease; is a Aneurysm
Child terms with annotated genes: Loeys-Dietz syndrome (10); thoracic aortic aneurysm (43); abdominal aortic aneurysm (46)
